# regulation of axon extension

Organism: Canis lupus familiaris
Source: Gene Ontology annotations
Aspect: biological process
Evidence codes: IEA electronic annotation

Any process that modulates the rate, direction or extent of axon extension.

Genes annotated directly (2):
- ABL1 (ABL proto-oncogene 1, non-receptor tyrosine kinase): involved in, IEA
- SIN3A (SIN3 transcription regulator family member A): involved in, IEA

Further genes annotated to more specific terms (23):
- ZFYVE27 (zinc finger FYVE-type containing 27)
- PLXNA3 (plexin A3)
- DSCAM (DS cell adhesion molecule)
- SEMA7A (semaphorin 7A)
- DIP2B (disco interacting protein 2 homolog B)
- PLXNA4 (plexin A4)
- SEMA3A (semaphorin 3A)
- MAP2 (microtubule associated protein 2)
- TWF2 (twinfilin actin binding protein 2)
- ISLR (immunoglobulin superfamily containing leucine rich repeat)
- PTPRS (protein tyrosine phosphatase receptor type S)
- VIM (vimentin)
- TRPV2 (transient receptor potential cation channel subfamily V member 2)
- CDKL3 (cyclin dependent kinase like 3)
- MT-III (transcription initiation factor TFIID subunit 4)
- RTN4 (reticulon 4)
- SEMA3G (semaphorin 3G)
- DBNL (drebrin like)
- POU4F2 (POU class 4 homeobox 2)
- ISLR2 (immunoglobulin superfamily containing leucine rich repeat 2)
- CDKL5 (cyclin dependent kinase like 5)
- BMPR2 (bone morphogenetic protein receptor type 2)
- MAP3K13 (mitogen-activated protein kinase kinase kinase 13)

Identifier: GO:0030516
Parent terms: is a regulation of developmental growth; is a regulation of extent of cell growth
Regulates: regulates axon extension
Child terms with annotated genes: negative regulation of axon extension (7); positive regulation of axon extension (13); regulation of axon extension involved in axon guidance (5)
